Organism: Homo sapiens
Source: MSigDB 2026.2.Hs, GO biological process

Members (52):
RPL13A, RPL36, RPL5, RPL12, RPL4, ERVH48-1, RPL7A, RPL29, RPL35A, RPL14, RPL35, RPL34, RPL32, RPL37, RPL39, RPLP1, RPL31, RPL17, RPL28, RPL10, RPL27, TMEM182, ERVFRD-1, RPLP0, RPL36A,
UBA52, ERVW-1, RPL21, RAPGEF3, RPL19, RPL9, RPL7, RPL10A, RPL13, RPL24, RPL15, RPL18A, RPL8, RPLP2, RPL27A, CFLAR, RPL38, RPL30, RPL3L, RPL23A, RPL11, RPL23, RPL41, RPL18, RPL37A,
MIR515-1, RPL6

Gene set: GOBP_NEGATIVE_REGULATION_OF_SYNCYTIUM_FORMATION_BY_PLASMA_MEMBRANE_FUSION
negative regulation of syncytium formation by plasma membrane fusion
Exact source: GO:0034242
